# Aspartyl protease

Organism: Homo sapiens
Source: Human Protein Atlas

Genes (13):
- ASPRV1 (aspartic peptidase retroviral like 1)
- BACE1 (beta-secretase 1)
- BACE2 (beta-secretase 2)
- CTSD (cathepsin D)
- CTSE (cathepsin E)
- DDI1 (DDI proteasomal shuttling factor 1)
- DDI2 (DDI proteasomal shuttling factor 2)
- NAPSA (napsin A aspartic peptidase)
- PGA3 (pepsinogen A3)
- PGA4 (pepsinogen A4)
- PGA5 (pepsinogen A5)
- PGC (progastricsin)
- REN (renin)
